Organism: Mus musculus
Source: Gene Ontology annotations
Aspect: biological process
Evidence codes: IBA biological aspect of ancestor; IGI genetic interaction; IMP mutant phenotype

Genes annotated directly (9):
- Bcl2l11 (BCL2 like 11): acts upstream of or within, IMP (regulates organ growth) PMID:17276340
- Cacna1c (calcium channel, voltage-dependent, L type, alpha 1C subunit): acts upstream of or within, IMP (regulates organ growth) PMID:15132976
- Flvcr1 (feline leukemia virus subgroup C cellular receptor 1): acts upstream of or within, IMP (regulates organ growth) PMID:18258918
- Foxc1 (forkhead box C1): acts upstream of or within, IGI with Foxc2 (regulates organ growth) PMID:16839542
- Foxc2 (forkhead box C2): acts upstream of or within, IGI with Foxc1 (regulates organ growth) PMID:16839542
- Lats1 (large tumor suppressor): involved in, IBA
- Lats2 (large tumor suppressor 2): acts upstream of or within, IMP (regulates organ growth) PMID:21512031 | involved in, IBA
- Mael (maelstrom spermatogenic transposon silencer): acts upstream of or within, IMP (regulates organ growth) PMID:18694567
- Sav1 (salvador family WW domain containing 1): acts upstream of or within, IMP (regulates organ growth) PMID:21512031

Further genes annotated to more specific terms (120):
Acacb, Adrb1, Agt, Ahr, Akap1, Akap6, Akt1, Ankrd26, Apc, Arx, Bmp10, Bmpr1a, Cacna2d2, Cav3, Ccn4, Ccnb1, Ccnd2, Cdk1, Cdk20, Cga, Cited2, Col14a1, Ctdp1, Cxadr, Ddx39b,
Dspp, Dusp6, Dyrk1a, Edn1, Ep300, Erbb4, Fdps, Fgf2, Fgf20, Fgf8, Fgf9, Fgfr1, Fgfr2, Foxp1, Fxn, G6pd2, G6pdx, Gata4, Gata6, Gja1, Gli1, Gsk3a, Hamp, Hamp2, Hdac2,
Hey2, Hlx, Igf1, Igf2, Il7, Jarid2, Kcnk2, Mapk1, Mapk11, Mapk14, Mef2c, Men1, Mir133a-1, Mir133a-2, Mir1a-1, Mir1a-2, Mir208a, Mtor, Myh6, Ncam1, Nkx2-5, Nog, Notch1, Nr3c1, Nrg1,
Pak1, Parp2, Pi16, Pim1, Pin1, Pin1rt1, Ppara, Prox1, Pten, Ptk2, Rag2, Rbm10, Rbp4, Rbpj, Rgs2, Rgs4, Sash3, Serp1, Sirt1, Slc25a4, Slc6a4, Smo, Stk3, Stk4, Tbx1,
Tbx2, Tbx20, Tbx5, Tcf7l2, Tgfbr1, Tgfbr2, Tgfbr3, Tomm70a, Trip10, Trp73, Vgll4, Wnt2, Wt1, Wwc1, Wwc2, Yap1, Ybx3, Yy1, Zfp418, Zfpm2

GO term: regulation of organ growth
Any process that modulates the frequency, rate or extent of growth of an organ of an organism.
Identifier: GO:0046620
Parent terms: is a regulation of developmental growth; is a regulation of multicellular organismal process
Regulates: regulates organ growth
Child terms with annotated genes: negative regulation of organ growth (46); positive regulation of organ growth (65); regulation of heart growth (96)
